# chemical compound accumulation: decreased (NADPH)

Organism: Saccharomyces cerevisiae S288C
Source: Saccharomyces Genome Database phenotype annotations

Genes whose perturbation gives this phenotype (7):
- GND1 (phosphogluconate dehydrogenase (decarboxylating) GND1): null, classical genetics, 41% decrease in the content of NADPH relative to wt PMID:39082808; null, classical genetics, sodium chloride (1.2M), NADPH content is reduced from 333 pmol/mg protein in wt cells to 122 pmol/mg protein in the null mut PMID:39082808; null, classical genetics, glucose-containing, decreased levels of NADPH in the null mutant compared to wt after 12 hours in glucose-containing med PMID:39273244
- HSP31 (glutathione-independent methylglyoxalase): null, classical genetics, total NADPH levels PMID:26370081
- PGD1 (Pgd1p): null, classical genetics, 69% decrease in the content of NADPH relative to wt PMID:39082808; null, classical genetics, sodium chloride (1.2M), NADPH content is reduced from 333 pmol/mg protein in wt cells to 26 pmol/mg protein in the null muta PMID:39082808
- POS5 (NADH kinase): null, classical genetics PMID:20979343
- STB5 (Stb5p): null, classical genetics, nitrogen starvation, NADPH levels are decreased in the null mutant during nitrogen starvation, while they are increased i PMID:37345792; null, classical genetics, nitrogen-replete, NADPH levels are decreased in the null mutant relative to wt in nutrient-rich conditions PMID:37345792; null, classical genetics, 47% decrease in the content of NADPH relative to wt PMID:39082808; 1 more
- YFH1 (ferroxidase): null, classical genetics PMID:18562474
- ZWF1 (glucose-6-phosphate dehydrogenase): null, classical genetics PMID:19712762; null, classical genetics, synthetic dextrose (SD), decreased NADPH+/NADP+ ratio, due to NADPH depletion; reversed by overexpression of ALD6 PMID:33648021; null, classical genetics, nitrogen-replete, NADPH levels are decreased in the null mutant relative to wt in nutrient-rich conditions PMID:37345792

Parent terms: is a chemical compound accumulation: decreased
